Set: Radiohumeral synostosis of elbow
Species: Homo sapiens
Database: Enrichr library DisGeNET
Set type: genes associated with a disease
Resource: https://www.disgenet.org

Genes (9):
- POR (cytochrome p450 oxidoreductase)
- PTDSS1 (phosphatidylserine synthase 1)
- FGFR2 (fibroblast growth factor receptor 2)
- FGF9 (fibroblast growth factor 9)
- GDF5 (growth differentiation factor 5)
- CYP26B1 (cytochrome P450 family 26 subfamily B member 1)
- FGFR1 (fibroblast growth factor receptor 1)
- WNT7A (Wnt family member 7A)
- TBX15 (T-box transcription factor 15)
